Organism: Mus musculus
Source: MSigDB 2026.2.Mm, Mammalian Phenotype Ontology

Members (6):
- Aldh1a2 (aldehyde dehydrogenase family 1, subfamily A2)
- Hand2 (heart and neural crest derivatives expressed 2)
- Mecom (MDS1 and EVI1 complex locus)
- Rdh10 (retinol dehydrogenase 10 (all-trans))
- Tmem132a (transmembrane protein 132A)
- Vcl (vinculin)

Gene set: MP_SMALL_FORELIMB_BUDS
reduced size of the limb bud that normally develops into a forelimb (usually the arm or front limb in mammalian species)
Exact source: MP:0013166
